Organism: Homo sapiens
Source: Harmonizome dataset DISEASES Experimental Gene-Disease Association Evidence Scores
Set type: disease
Association: gene-disease associations by integrating evidence from experimental studies
Measurement: genetic association by data aggregation from genome-wide association and other genetic association studies

Genes (168):
LINC02210, LRRK2, PRNP, WNT3, BST1, TWIST1, SNCA, CCDC62, TRPM8, RAB25, CPQ, HDAC9, SYK, MEF2D, MCCC1, LINGO1, TGFBR2, NINJ2, VRK2, CTIF, GAK, PRDM16, NFE2L1, CAMSAP2, ADAMTSL1,
ZFHX3, RNF213, MTMR7, PHACTR1, COL27A1, WIPF3, TMEM175, CHRM3, NPAS2, ASTN2, RREB1, SLC50A1, SUPT3H, ASB3, PIP4P2, STMN2, DNAJC1, UFL1, SREBF1, ARL15, CYP17A1, NUCKS1, CTNNA3, MMRN1, SLC1A2,
SLC41A1, HYI, KANSL1, CCDC82, ACMSD, MAPT, TYW1B, RFX4, SPPL2C, TMC3, RIT2, MAST4, ELOVL4, SH3BGRL, UNC13C, FAM47E, PRSS53, TAS1R2, PRKCH, SH3GL2, AXIN1, PRND, QSER1, MMP17, C1orf94,
SPSB4, COL13A1, IMPA2, DAPL1, CNKSR3, SLC2A13, PHKA2, NSF, ADCY9, ALDH2, STAP1, MARCHF4, CTSB, HACE1, FRY, TMEM72, DIAPH3, TSPAN8, ZBTB38, DGKQ, PKNOX2, DLG2, CSMD1, PARD3, USP15,
UNC13B, MIR4315-2, ADGRL3, ITGAL, STK39, PAK1, IGSF5, SEMA3A, SLC45A3, RAP1A, RBMS3, GFPT2, OCA2, CLRN3, C9, DSG3, GPM6B, SORCS1, USP36, ULK2, SCN1A, ZNF385D, ODAPH, LINC00587, LMNB1,
TASP1, ITGA8, PRDM15, DKK2, TBATA, SPANXN3, COLGALT2, MAP2K6, HIVEP2, PHEX, PCGF5, RCHY1, POLR3B, MEOX2, OTOG, THSD7A, ATRIP, ADCY8, CPEB4, MFHAS1, IGLL1, HDGFL1, SCN2A, LMO2, SEMA5A,
ATF6, ETV6, AAK1, PTPRD, POP1, CTC1, CYB5R5, PLA2G4A, INA, CRYBG1, RNF114, PUM3, RPL14P1, SURF6, PICALM, TCF12, OR9G1, DPP6

Set: brain disease
